Organism: Danio rerio
Source: Alliance of Genome Resources disease annotations
Evidence codes: TAS traceable author statement

Associated genes (1):
- dscaml1 (DS cell adhesion molecule like 1): implicated, TAS (vt1) PMID:31685652

Disease: ocular motor apraxia, Cogan type
An eye disease that is characterized by defective or absent horizontal voluntary eye movements, and defective or absent horizontal ocular attraction movements.
Identifier: DOID:0080849
Synonyms: Cogan's syndrome, type 2; COMA; congenital oculomotor apraxia; congenital saccade initiation failure; Ocular Motor Apraxia; Oculomotor Apraxia, Cogan Type
Parent terms: is a apraxia; is a Cogan syndrome
